NEURODEVELOPMENTAL DISORDER WITH HYPOTONIA, DYSMORPHIC FACIES, AND SKELETAL ANOMALIES, WITH OR WITHOUT SEIZURES
Rattus norvegicus, Rat Genome Database disease ontology annotations

This disease is characterized by skeletal anomalies, global developmental delay with delayed or absent walking, moderate to severely impaired intellectual development, and poor or absent speech acquisition.

Identifier: DOID:9005266
Synonyms: NEDFSS
Parent terms: is a Facies; is a Neurodevelopmental Disorders; is a Musculoskeletal Abnormalities; is a Muscle Hypotonia
Evidence codes: ISO sequence orthology

Genes annotated directly (1):
- Trpm3 (transient receptor potential cation channel, subfamily M, member 3): ISO from OMIM; ISO from ClinVar PMID:25741868
